Organism: Danio rerio
Source: Alliance of Genome Resources disease annotations
Evidence codes: IEA electronic annotation

Associated genes (1):
- arl6 (ARF like GTPase 6): implicated via orthology, IEA based on ARL6 (Hsa)

Disease: retinitis pigmentosa 55
A retinitis pigmentosa that has material basis in mutation in the ARL6 gene on chromosome 3q11.2.
Identifier: DOID:0110370
Synonyms: RP55
Parent terms: is a retinitis pigmentosa
